Organism: Mus musculus
Source: Mouse Genome Informatics, Mammalian Phenotype annotations of single-gene genotypes

Genes whose perturbation gives this phenotype (5):
- Adamtsl4 (ADAMTS-like 4): Adamtsl4<tvrm267>/Adamtsl4<tvrm267> PMID:26405179
- C3 (complement component 3): C3<tm1Crr>/C3<tm1Crr> PMID:23074214
- C3ar1 (complement component 3a receptor 1): C3ar1<tm1Cge>/C3ar1<tm1Cge> PMID:23074214
- C5ar1 (complement component 5a receptor 1): C5ar1<tm1Cge>/C5ar1<tm1Cge> PMID:23074214
- Ctnna1 (catenin alpha 1): Ctnna1<Tvrm5>/Ctnna1<Tvrm5> PMID:26691986; Ctnna1<Tvrm5>/Ctnna1<+> PMID:26691986

Further genes annotated to more specific terms (1):
Slc4a5

Phenotype: abnormal c-wave shape
any anomaly in the graphical representation of the c-wave in the electroretinogram; the ERG c-wave can be used to assess the functional integrity of the photoreceptors, the pigment epithelial cells and the interactions between them.
Identifier: MP:0012040
Parent terms: is a abnormal electroretinogram waveform feature
Child terms with annotated genes: abnormal c-wave amplitude (1)
